Set: PMC7060963-395 2020 784 MOESM3 ESM.xlsx-HF DOWN-Gene ID
Species: Homo sapiens
Database: Enrichr library Rummagene signatures
Study: PMC7060963
Set type: gene sets mined from supplementary tables of open-access papers
Resource: https://rummagene.com/

Labelled down (11):
ADAMTS7, ESRP2, GNA14, HLF, LRRC3, NR1D2, PER2, RTL3, SV2A, TEF, WNK4
